Organism: Macaca mulatta
Source: Gene Ontology annotations
Aspect: biological process
Evidence codes: IEA electronic annotation

Genes annotated directly (1):
- NEUROD1 (neuronal differentiation 1): involved in, IEA

Further genes annotated to more specific terms (1):
SLC22A5

GO term: regulation of intestinal epithelial structure maintenance
Any process that modulates the rate, frequency, or extent of intestinal epithelial structure maintenance, a tissue homeostatic process required for the maintenance of the structure of the intestinal epithelium.
Identifier: GO:0060730
Parent terms: is a regulation of digestive system process
Regulates: regulates intestinal epithelial structure maintenance
Child terms with annotated genes: positive regulation of intestinal epithelial structure maintenance (1)
